Organism: Mus musculus
Source: Gene Ontology annotations
Aspect: biological process
Evidence codes: IDA direct assay; IMP mutant phenotype

Genes annotated directly (1):
- Porcn (porcupine O-acyltransferase): involved in, IMP PMID:17141155; IDA PMID:24798332

GO term: protein palmitoleylation
The covalent attachment of a palmitoleyl group to a protein.
Identifier: GO:0045234
Synonyms: protein amino acid palmitoleylation
Parent terms: is a protein lipidation; is a protein acylation
